Nploc4
Mus musculus, miEAA, miRTarBase mature

microRNAs (10):
mmu-miR-1199-5p, mmu-miR-324-3p, mmu-miR-1195, mmu-miR-467f, mmu-miR-466f-3p, mmu-miR-709, mmu-miR-3089-5p, mmu-miR-298-5p, mmu-miR-363-5p, mmu-miR-5135
